# ethanolamine catabolic process

Organism: Escherichia coli K-12
Source: Gene Ontology annotations
Aspect: biological process
Evidence codes: IBA biological aspect of ancestor; IDA direct assay; IEA electronic annotation

The chemical reactions and pathways resulting in the breakdown of ethanolamine (2-aminoethanol), an important water-soluble base of phospholipid (phosphatidylethanolamine).

Genes annotated directly (2):
- eutB (ethanolamine ammonia-lyase subunit alpha): involved in, IDA PMID:29797764; IBA; IEA
- eutC (ethanolamine ammonia-lyase subunit beta): involved in, IDA PMID:29797764; IEA

Genes annotated directly: involved in, IEA (15):
eutH eutR eutL eutE eutS eutM eutK eutG eutD eutP eutJ eutA eutT eutN eutQ

Complexes and other annotated entities (1):
- Ethanolamine ammonia-lyase complex: involved in, IDA PMID:29797764

Identifier: GO:0046336
Synonyms: ethanolamine breakdown; ethanolamine catabolism; ethanolamine degradation
Parent terms: is a ethanolamine metabolic process; is a primary alcohol catabolic process; is a biogenic amine catabolic process; is a primary amino compound catabolic process
